# nucleoside binding

Organism: Candida tropicalis MYA-3404
Source: Gene Ontology annotations
Aspect: molecular function
Evidence codes: IEA electronic annotation

Binding to a nucleoside, a compound consisting of a purine or pyrimidine nitrogenous base linked either to ribose or deoxyribose.

Genes annotated directly (1):
- POL1 (DNA-directed DNA polymerase alpha catalytic subunit): enables, IEA

Further genes annotated to more specific terms (4):
CTRG_00585, CTRG_04456, RPA135, RPO21

Identifier: GO:0001882
Parent terms: is a carbohydrate derivative binding; is a heterocyclic compound binding
Child terms with annotated genes: ribonucleoside binding (4)
